intellectual developmental disorder, X-linked, syndromic, Lujan-Fryns type
Homo sapiens, GenCC gene-disease validity submissions

Identifier: MONDO:0010655

Genes (3):
- MED12 (mediator complex subunit 12): strong (x-linked, Labcorp Genetics (formerly Invitae)) PMID:17369503 PMID:23091001; supportive (x-linked, Orphanet) PMID:17369503; definitive (x-linked, G2P) PMID:6711603 PMID:17369503
- ZDHHC9 (zDHHC palmitoyltransferase 9): supportive (x-linked, Orphanet) PMID:17436253 PMID:23506379
- UPF3B (UPF3B regulator of nonsense mediated mRNA decay): supportive (x-linked, Orphanet) PMID:17704778
